Organism: Homo sapiens
Source: Harmonizome dataset COMPARTMENTS Text-mining Protein Localization Evidence Scores
Set type: cellular component
Association: protein-cellular component associations from automated text-mining of biomedical literature
Measurement: association by text-mining

Genes (112):
- RPL29 (ribosomal protein L29)
- STYX (serine/threonine/tyrosine interacting protein)
- MDS2 (myelodysplastic syndrome 2 translocation associated)
- GPR101 (G protein-coupled receptor 101)
- PIWIL1 (piwi like RNA-mediated gene silencing 1)
- H3-7 (H3.7 histone (putative))
- H3-3B (H3.3 histone B)
- H3-3A (H3.3 histone A)
- PGBD3 (piggyBac transposable element derived 3)
- H2AZ2 (H2A.Z variant histone 2)
- H2AC20 (H2A clustered histone 20)
- H2AC18 (H2A clustered histone 18)
- H2AC19 (H2A clustered histone 19)
- POP7 (POP7 ribonuclease P/MRP subunit)
- TUBA1A (tubulin alpha 1a)
- PGBD5 (piggyBac transposable element derived 5)
- ESCO2 (establishment of sister chromatid cohesion N-acetyltransferase 2)
- H2AJ (H2A.J histone)
- H2AC7 (H2A clustered histone 7)
- H2AC17 (H2A clustered histone 17)
- H2AC14 (H2A clustered histone 14)
- H2AC12 (H2A clustered histone 12)
- H2AC11 (H2A clustered histone 11)
- MACROH2A2 (macroH2A.2 histone)
- H2AC4 (H2A clustered histone 4)
- H2AC8 (H2A clustered histone 8)
- H2AB1 (H2A.B variant histone 1)
- TLR1 (toll like receptor 1)
- H2AB2 (H2A.B variant histone 2)
- MACROH2A1 (macroH2A.1 histone)
- H4C9 (H4 clustered histone 9)
- H4C3 (H4 clustered histone 3)
- H4C4 (H4 clustered histone 4)
- H4C2 (H4 clustered histone 2)
- H4C1 (H4 clustered histone 1)
- H4C8 (H4 clustered histone 8)
- H4C5 (H4 clustered histone 5)
- H4C11 (H4 clustered histone 11)
- H4C12 (H4 clustered histone 12)
- H4C15 (H4 clustered histone 15)
- H4C16 (H4 histone 16)
- H4C6 (H4 clustered histone 6)
- H4C14 (H4 clustered histone 14)
- H4C13 (H4 clustered histone 13)
- CBS (cystathionine beta-synthase)
- USP9X (ubiquitin specific peptidase 9 X-linked)
- TCTA (T cell leukemia translocation altered)
- MIER1 (MIER1 transcriptional regulator)
- RPP25 (ribonuclease P/MRP subunit p25)
- RHOA (ras homolog family member A)
- TERT (telomerase reverse transcriptase)
- RPS26P6 (ribosomal protein S26 pseudogene 6)
- TUB (TUB bipartite transcription factor)
- H2BC9 (H2B clustered histone 9)
- H2BC5 (H2B clustered histone 5)
- H2BC26 (H2B clustered histone 26)
- H2BC18 (H2B clustered histone 18)
- H2BC7 (H2B clustered histone 7)
- H2BC4 (H2B clustered histone 4)
- H2BC1 (H2B clustered histone 1)
- NDRG1 (N-myc downstream regulated 1)
- SNRNP200 (small nuclear ribonucleoprotein U5 subunit 200)
- CCT3 (chaperonin containing TCP1 subunit 3)
- SSB (small RNA binding exonuclease protection factor La)
- RAD51 (RAD51 recombinase)
- DCLRE1C (DNA cross-link repair 1C)
- HSPB8 (heat shock protein family B (small) member 8)
- CHORDC1 (cysteine and histidine rich domain containing 1)
- SMC4 (structural maintenance of chromosomes 4)
- CALM3 (calmodulin 3)
- CALM2 (calmodulin 2)
- CALM1 (calmodulin 1)
- APEH (acylaminoacyl-peptide hydrolase)
- WRNIP1 (WRN helicase interacting protein 1)
- RPS26 (ribosomal protein S26)
- RBBP9 (RB binding protein 9, serine hydrolase)
- CAMK2B (calcium/calmodulin dependent protein kinase II beta)
- IFT172 (intraflagellar transport 172)
- PNMA1 (PNMA family member 1)
- NUP98 (nucleoporin 98 and 96 precursor)
- CNGB1 (cyclic nucleotide gated channel subunit beta 1)
- HSPA2 (heat shock protein family A (Hsp70) member 2)
- UBE2V2 (ubiquitin conjugating enzyme E2 V2)
- HSPA4 (heat shock protein family A (Hsp70) member 4)
- H3-5 (H3.5 histone)
- GAPDHS (glyceraldehyde-3-phosphate dehydrogenase, spermatogenic)
- CDK1 (cyclin dependent kinase 1)
- LSP1 (lymphocyte specific protein 1)
- TBX3 (T-box transcription factor 3)
- PTTG1 (PTTG1 regulator of sister chromatid separation, securin)
- BACE2 (beta-secretase 2)
- ADGRV1 (adhesion G protein-coupled receptor V1)
- RNASEH2A (ribonuclease H2 subunit A)
- MRPL58 (mitochondrial ribosomal protein L58)
- NADK (NAD kinase)
- TIE1 (tyrosine kinase with immunoglobulin like and EGF like domains 1)
- TBP (TATA-box binding protein)
- LTB4R (leukotriene B4 receptor)
- HDAC9 (histone deacetylase 9)
- GALK1 (galactokinase 1)
- PTMS (parathymosin)
- MSRA (methionine sulfoxide reductase A)
- ENDOG (endonuclease G)
- SLC25A4 (solute carrier family 25 member 4)
- PROK2 (prokineticin 2)
- TIGD1 (tigger transposable element derived 1)
- PROCR (protein C receptor)
- REV3L (REV3 like, DNA directed polymerase zeta catalytic subunit)
- LRBA (LPS responsive beige-like anchor protein)
- DICER1 (dicer 1, ribonuclease III)
- HSPD1 (heat shock protein family D (Hsp60) member 1)
- GPANK1 (G-patch domain and ankyrin repeats 1)

Gene set: macronucleus
A membrane-bounded organelle of ciliated protozoan cells that contains polyploid copies of a portion of the cell's complete genome. Transcription of genes occurs in macronuclei. Some ciliate species may contain multiple macronuclei per cell. (Gene Ontology, GO_0031039)
